Organism: Mus musculus
Source: Alliance of Genome Resources curated wild-type expression
Aspect: anatomical structure

Genes expressed here (65):
- Zeb2 (zinc finger E-box binding homeobox 2): (TS26, RNA in situ)
- Arc (activity regulated cytoskeletal-associated protein): (TS28, RNA in situ); (TS26, RNA in situ)
- Penk (preproenkephalin): (TS26, RNA in situ)
- Fyn (Fyn proto-oncogene, Src family tyrosine kinase): (TS26, RNA in situ)
- Dcn (decorin): (TS26, RNA in situ)
- Sema3c (sema domain, immunoglobulin domain (Ig), short basic domain, secreted, (semaphorin) 3C): (TS26, RNA in situ)
- Bmp4 (bone morphogenetic protein 4): (TS26, RNA in situ)
- Kpna2 (karyopherin subunit alpha 2): (TS28, RNA in situ)
- Cxcl12 (C-X-C motif chemokine ligand 12): (TS26, RNA in situ); (TS28, RNA in situ)
- Wnt4 (WNT family member 4): (TS25, RNA in situ); (TS28, RNA in situ); 1 more
- Slc1a1 (solute carrier family 1 (neuronal/epithelial high affinity glutamate transporter, system Xag), member 1): (TS26, RNA in situ)
- Chst2 (carbohydrate sulfotransferase 2): (TS26, RNA in situ)
- Dkk1 (dickkopf WNT signaling pathway inhibitor 1): (TS26, RNA in situ)
- Sema5a (sema domain, seven thrombospondin repeats (type 1 and type 1-like), transmembrane domain (TM) and short cytoplasmic domain, (semaphorin) 5A): (TS26, RNA in situ)
- Rarb (retinoic acid receptor, beta): (TS26, RNA in situ); (TS28, RNA in situ)
- Plat (plasminogen activator, tissue): (TS28, RNA in situ); (TS26, RNA in situ)
- Lef1 (lymphoid enhancer binding factor 1): (TS26, RNA in situ)
- Olfml3 (olfactomedin-like 3): (TS26, RNA in situ); (TS28, RNA in situ)
- Sfi1 (Sfi1 homolog, spindle assembly associated (yeast)): (TS26, RNA in situ)
- Nfat5 (nuclear factor of activated T cells 5): (TS26, RNA in situ)
- Gucy1a1 (guanylate cyclase 1, soluble, alpha 1): (TS26, RNA in situ)
- Cpt1c (carnitine palmitoyltransferase 1c): (TS26, RNA in situ)
- Anp32b (acidic nuclear phosphoprotein 32 family member B): (TS26, RNA in situ)
- Ctnna1 (catenin alpha 1): (TS26, RNA in situ)
- Ptch1 (patched 1): (TS28, RNA in situ); (TS27, RNA in situ)
- Fgf1 (fibroblast growth factor 1): (TS26, RNA in situ)
- Cdkn1c (cyclin dependent kinase inhibitor 1C): (TS26, RNA in situ)
- Ccnd1 (cyclin D1): (TS26, RNA in situ)
- Pdgfra (platelet derived growth factor receptor, alpha polypeptide): (TS26, RNA in situ); (TS28, RNA in situ)
- Wnt11 (WNT family member 11): (TS26, RNA in situ)
- Actc1 (actin, alpha, cardiac muscle 1): (TS26, RNA in situ)
- Plekha5 (pleckstrin homology domain containing A5): (TS26, RNA in situ)
- Pla2g4a (phospholipase A2, group IVA (cytosolic, calcium-dependent)): (TS26, RNA in situ)
- Cyp7b1 (cytochrome P450, family 7, subfamily b, polypeptide 1): (TS26, RNA in situ)
- Vim (vimentin): (TS26, RNA in situ)
- Ccnd2 (cyclin D2): (TS26, RNA in situ)
- Fblim1 (filamin binding LIM protein 1): (TS27, RNA in situ)
- Rassf9 (Ras association (RalGDS/AF-6) domain family (N-terminal) member 9): (TS26, RNA in situ)
- Cfh (complement component factor h): (TS26, RNA in situ); (TS28, RNA in situ)
- Lyve1 (lymphatic vessel endothelial hyaluronan receptor 1): (TS28, immunohistochemistry) PMID:21181199
- Mecom (MDS1 and EVI1 complex locus): (TS27, RNA in situ)
- Tmem100 (transmembrane protein 100): (TS27, RNA in situ)
- Crym (crystallin, mu): (TS25, RNA in situ); (TS27, RNA in situ); 1 more
- Cdh11 (cadherin 11): (TS26, RNA in situ)
- Extl3 (exostosin-like glycosyltransferase 3): (TS26, RNA in situ)
- Tjp1 (tight junction protein 1): (TS26, RNA in situ)
- Kcnd2 (potassium voltage-gated channel, Shal-related family, member 2): (TS26, RNA in situ)
- Gna14 (guanine nucleotide binding protein, alpha 14): (TS26, RNA in situ)
- Csrp1 (cysteine and glycine-rich protein 1): (TS26, RNA in situ)
- Tmod3 (tropomodulin 3): (TS26, RNA in situ)
- Col6a1 (collagen, type VI, alpha 1): (TS26, RNA in situ)
- Zfp536 (zinc finger protein 536): (TS26, RNA in situ)
- Wt1 (WT1 transcription factor): (TS27, RNA in situ)
- Emilin1 (elastin microfibril interfacer 1): (TS26, RNA in situ)
- Prokr1 (prokineticin receptor 1): (TS28, RNA in situ)
- Mdk (midkine): (TS26, RNA in situ)
- Ifit1 (interferon-induced protein with tetratricopeptide repeats 1): (TS26, RNA in situ); (TS28, RNA in situ)
- Grik2 (glutamate receptor, ionotropic, kainate 2 (beta 2)): (TS26, RNA in situ)
- Chrnb2 (cholinergic receptor nicotinic beta 2 subunit): (TS26, RNA in situ)
- Cxxc4 (CXXC finger 4): (TS26, RNA in situ)
- Ptger2 (prostaglandin E receptor 2 (subtype EP2)): (TS28, RNA in situ) PMID:35037469
- Bmp2 (bone morphogenetic protein 2): (TS26, RNA in situ)
- Col4a1 (collagen, type IV, alpha 1): (TS26, RNA in situ)
- Fgfr2 (fibroblast growth factor receptor 2): (TS26, RNA in situ)
- Sema3a (sema domain, immunoglobulin domain (Ig), short basic domain, secreted, (semaphorin) 3A): (TS26, RNA in situ)

Structure: inner medullary interstitium
Identifier: EMAPA:28364
Parent terms: part of inner renal medulla; part of renal interstitium
Child terms with annotated genes: inner medullary fibroblast (11)
